# KLF12 (KLF transcription factor 12)

Organism: Homo sapiens
Source: ChIP-Atlas target genes
Method: ChIP-seq peaks within 5 kb of the transcription start site, averaged over public experiments; at most 1,000 genes are listed

Genes ranked by mean peak score (1000):
NPAS4, XKR7, IQSEC3, LIN28A, INSM2, MTRNR2L2, MSH3, DHFR, STRA8, FAM24A, HM13, IQCH, AAGAB, CELSR3, NCOA3, POLK, NKX1-1, CERT1, HTR5A, DST, L1CAM, PSMF1, RTF2, GLRA1, MTRNR2L8,
KCNH7, RAB37, ERLIN2, MTRNR2L1, BBS1, SCRT1, USP31, SMIM17, CPLX2, METTL2A, TUBB2A, WASHC2C, CHGB, WBP1, INO80B, EPHA10, RPL27, IPO4, MRPL35, IMMT, PPID, PRPH, AMZ2, SCFD1, SNAP25,
SPACA9, AK8, DLGAP3, MAP1LC3C, SMPD4, MZT2B, BARHL1, WDFY2, DOCK6, SLC15A4, HES3, HEATR5A, UBA52, LHFPL5, RTBDN, DUX4, NTSR2, RRP15, RANBP3, MYT1, FRG2C, TTC4, ZNF581, ZNF580, CCDC106,
SST, KATNA1, NDUFAF6, MZT2A, PCNA, RAMP2, KNTC1, TBC1D19, PLIN3, TMEM102, FGF11, MFSD1, MAPK8IP2, ANK1, SELENOW, MBD2, SCRT2, WASHC2A, SIGLEC10, CRBN, DHDDS, IFRD2, MUS81, CFL1, ZNF142,
BCS1L, NOP9, DHRS1, HPCA, TM2D1, TEKT2, ADPRS, ATRN, TRIP13, BRD9, BLOC1S5, ELAVL3, PCOTH, MIPEP, CCNT2, LOC101928764, HEXD, RUVBL1, TMEM222, IQGAP3, SLC39A3, TMEM242, SLC33A1, SCRIB, PPP2R5B,
ATXN1L, CCDC92B, TMEM41A, ZNF260, KCNK12, FBXO33, MOB3A, IZUMO4, PSMD9, HPD, METTL2B, SRRM3, NSFL1C, RNASEH1, PRELID2, RPL22, MMP24, LUC7L3, PTRHD1, CENPO, PTPRN, VGF, PRMT5, ZSCAN31, ZKSCAN3,
TATDN1, NDUFB9, HS3ST2, CRH, ATRIP, OGDHL, SLC12A5, KCNH6, RRN3, MAZ, CHRNB2, CHRM4, DYNC1I2, CORO6, TINF2, GDAP1L1, MDP1, CHMP4A, USP32, TAMM41, CCZ1B, CDC42, TRIM37, SNAP29, PI4KA,
FASTKD4, TRAPPC6B, PNN, NPPB, DYNC2H1, SDHAF3, H4C12, PPP1R21, BCAS4, HS1BP3, CYB5R4, TBC1D13, ENDOV, RPS7, UBA6, TRIM36, CCDC97, ZNF23, SEZ6, PHF5A, ACO2, SMIM8, TCEA2, GRM1, SPTLC1,
MYL12B, GET4, DNAJC6, ZNF337, SCGN, CDS2, CATSPERG, SLC7A6OS, PRMT7, TXNDC11, STX16, SEZ6L2, ASPHD1, TATDN3, SNRPE, NSL1, ZNF550, PRKCZ, HIRIP3, STMN3, RTEL1, UNC80, TRAK2, STRADB, CLDN19,
NFKBIL1, ATP6V1G2, TMEM181, SCAF1, RRAS, RBM3, MED20, BYSL, NEIL1, NOC2L, KLHL17, ZNF414, CETP, DRG2, ZNF205, SF3B6, FAM228B, RABGGTA, HSPE1-MOB4, HSPE1, HSPD1, RPP21, FAM227B, DTWD1, RABAC1,
ITGB1BP1, CPSF3, TEFM, EIF1, FRG2, DCAF10, POLE4, ZC3H13, MRPL44, FOXN2, DCP1A, TAP1, PSMB9, HUS1, IRF9, TUBB3, MC1R, LEMD3, NBPF1, LRRC57, KDM8, HAUS2, RNF130, CRYBG1, BIRC5,
PDE1C, SLC25A51, PGBD5, UCKL1, CPPED1, DDX1, SNRNP200, MRPL40, HIRA, CARS1, ZNF721, PIGG, LRRC1, CLPTM1, NME1-NME2, NME1, TRIP4, CABP7, WDR35, SLC44A1, NABP1, KLF11, WDR74, EXOC2, EIF4A3,
SOS1, CLUH, INTS12, GSTCD, AAR2, GINS3, TMSB10, HMGA1, VWC2L, MECR, BRD3OS, ARL6IP1, H4C8, GINS1, HIBCH, ZBTB45, YARS2, LLGL2, EIF1AD, BANF1, LTB4R, CIDEB, PTPRS, NOXA1, RPL37,
PSMG4, NRSN1, EDC3, CAB39, WIZ, LAMTOR5, SNAPC3, ABCC6, ZNF621, RDH5, NAGK, ITGA7, BLOC1S1, ANKRD36C, ZNF391, CCDC88A, DUS1L, RCL1, RBL1, NRL, AP5S1, MYO1A, DTD2, RAB11FIP4, N4BP2,
KCTD5, FAAH, AHCYL2, PMS2, AIMP2, SURF6, AP1G2, RTN4, RIF1, VPS72, MAD2L2, PLD6, ANKRD36, RNF34, USP30, SEC13, SVOP, KANSL3, HPCAL1, FER1L5, CHGA, SLC25A21, RBSN, IFT38, C16orf90,
LTA4H, CDK5RAP1, DNAJC9, PCK2, LRRC24, EDC4, DDX46, C8orf82, TBL3, CA5A, HAP1, TOB2, LOC112694756, CDK5R2, SLBP, RAD54L2, PTDSS1, MTERF3, LRRC59, RNH1, GTF3C3, YWHAB, PTMA, OST4, EIF3M,
SNRPB, RCE1, DENR, C1QC, ZNRD2, STPG3, NELFB, GNE, FAM89B, CTNNB1, POLG2, PLEKHM3, PEX10, NPHP1, DR1, SCAF11, CCNL1, C17orf75, ANAPC11, ALYREF, STK40, MARCHF4, GSPT1, RABL2B, POFUT1,
PLAGL2, DNAJC11, DPY19L4, TOP3B, CPNE4, ADAM17, RAB11A, HRH3, WNT2B, SERPINA12, BOLA3, PINK1, VCPKMT, THYN1, ACAD8, WDR43, MRPL16, SYNDIG1L, PRKAG1, PPT1, PAK1IP1, C6orf52, MARCHF8, DYNLT1, SPON2,
MRPS22, DNAAF8, ANKS3, TSPAN10, PDE4C, NPLOC4, GNAI3, TSN, FBXL16, TEX2, SLC27A4, PDXDC1, BCKDK, LRRC47, H4C15, H4C14, RPL31, MRPS35, MRPS31, EXOSC6, ZKSCAN2, SLC39A4, USE1, CEMIP, AP3B2,
GOLGA3, C14orf93, SPATA25, NEURL2, HNRNPA1L2, CTSA, ATCAY, PEX3, ADAT2, RPLP2, PIDD1, SLC75A1, TRDMT1, SAYSD1, NOLC1, HNRNPD, COPS7A, PET117, KAT14, YKT6, SYT7, RPP40, PAFAH1B2, WASF2, TACO1,
PRKDC, POLR1F, MCM4, BNIP3, ZNF76, SEC61G, PDLIM2, TM9SF1, POLR3E, HDAC2, FRA10AC1, FBXO22, ZMPSTE24, RAC1, SLC24A1, INTS14, GGA2, FMNL3, ZNF862, ZNF48, TMBIM1, PTP4A2, NCBP3, EPM2A, DYNC2I2,
CUEDC1, ZNF341, KDM3A, H4C3, H1-6, GCFC2, TCF3, R3HCC1L, DCAF11, AARS2, CLVS1, DSP, SIK2, AIFM2, ZPBP2, ZGPAT, SMIM30, NRAS, IKZF3, ARFRP1, VAC14, SNX5, MGME1, GPCPD1, NEK2,
GNB1, DMWD, CYP20A1, PSMB5, MRNIP, OPA1, FAM177A1, HAPSTR1, NUP153, BUB1B, SLC16A3, ZNF783, INO80C, PSMD3, NUF2, WDR36, SLC7A14, LNPEP, EFCAB13, TTLL12, BUD13, PHF1, NOL7, ATXN2L, USPL1,
SOX12, HMGB1, DBI, CMTR2, C2orf76, B4GALT7, TMEM14A, STK25, SLC18A3, SAR1B, RP9, PRKAB2, CPQ, CHD1L, CHAT, SLC30A6, DHRS13, ANKEF1, GTF2H2C_2, GTF2H2, EGR4, ZNF354A, ZER1, TTPAL, VMA12,
POLDIP2, MNAT1, DTD1, FIGNL1, CTCF, NUP133, CACYBP, HBS1L, CDC16, STK4, GJA10, APC2, UBE2D1, OSER1, CPSF1, VRK2, UBC, RFC1, MPHOSPH6, MAPK8IP3, UEVLD, SUPT3H, SLC9A8, HDAC4, SNF8,
NCOA7, NINL, KAZALD1, HBQ1, HBA1, TTC31, NSUN5, CCDC142, ZNG1B, TAF7, SETD4, SEC11A, RRP1B, HSF2BP, CDC73, AURKAIP1, PXN, ODC1, CHMP1B, AGGF1, PCMT1, NDUFS3, KCNC3, KBTBD4, TPK1,
TBCD, SCAMP5, PGBD1, PFDN4, NEUROD1, LRRC37A3, ZFHX2, THTPA, PRPSAP1, MOB4, MAN2C1, EFCAB14, CNPY3, ZNF696, YTHDF1, PTPRA, CEP55, ZFPL1, CATSPERH, SPA17, SIAE, CDCA5, TUBGCP3, SIAH1, RNF103-CHMP3,
RMND5A, RMC1, MFF, EPS8L3, BNIP1, ASXL1, SLC36A1, RNF151, H4C11, GTF3C5, DIDO1, SURF2, SURF1, RALGDS, PPP1R3E, KDM6B, BCL2L2-PABPN1, BCL2L2, UBE2Z, SNRPB2, PRMT2, RASIP1, PSMC3IP, ABLIM3, UTP11,
SALL4, TMEM131, RAB10, PRMT8, NOL11, FN3K, DIP2A, DENND6A, CUL7, BAIAP2, ZNF296, TANK, RUSF1, HEMK2, LRRD1, GEMIN7, ZNF292, UROD, TCTN1, MRPL58, INVS, HECTD3, ERP44, E2F3, CCNDBP1,
PCID2, CUL4A, SMIM14, PMVK, MRPS18B, SRXN1, PGLS, MTMR9, TRIM46, SPRYD4, MEIG1, KRTCAP2, FBXW8, DCLRE1C, CCDC200, BPHL, TMEM186, RBM28, PMM2, GOT2, THUMPD1, SFT2D2, RGPD2, RGPD1, SLX9,
AFF4, ACTR5, ZBTB37, LYRM9, KIF2A, DUS2, DDX28, INSR, MRPL39, ADD1, RPTOR, PISD, NMNAT1, MTF2, MICU1, LZIC, LRP10, FBXL19, ZCCHC4, TSR3, PNMA1, HTRA2, GTF2F2, GNPTG, DQX1,
ATIC, ARFGAP3, NCOA5, CALCOCO1, GPD1L, ACSL6, CHAMP1, VPS9D1, TAF3, SRSF11, RPS20, LRRC40, GTF2H2C, COG7, CAP1, BAZ1B, TRIM67, SMARCD2, SAMD10, PRPF6, HILPDA, WTAP, SOD2, PRORP, PPP2R3C,
NHEJ1, LTBR, KIF15, KIAA1586, KIAA1143, SRSF6, BTBD10, WSB1, VPS28, TMEM208, FBXL9P, ATP5F1E, TPH2, TIGD1, PLA2G15, MARCHF9, LPIN3, EIF4E2, CDK4, SYTL3, NDUFAF5, ESF1, CTR9, MTIF2, IL26,
ACTR10, ZNF184, DDX19A, B4GALT5, APOB, XPO6, G2E3, ACY1, PCDH8, HIPK1, PDCD6IP, ZNF165, PRDX1, CRNKL1, CFAP61, CCDC68, C6orf89, USP15, MICA, KIF16B, METTL15, KIF18A, CEP295, CDIP1, STMP1,
ZNF133, ZSCAN12, ZFYVE27, SORBS3, KHK, ANKRD40, AKAIN1, AATF, RIPK1, PAFAH2, MRPS5, MRPL24, KIF5A, DCTN2, SMPD3, PCBD2, NFKBIA, SLC16A1, RRM1, PICALM, PARP1, GTF3C4, GSE1, EEF2KMT, DGCR8,
DDX31, OTUD7B, NDUFAF1, BRPF1, ATP5MF-PTCD1, ATP5MF, TCFL5, SNX29, LRFN3, TMEM234, SYP, MTHFD1L, EIF3I, CUX1, CDC27, ANKRD36B, ZNF764, SPOP, SAMD4B, RSRP1, OXSR1, GPN1, FUS, TSLIG3B, DLL3,
CCDC121, ARHGAP17, RBM45, PDE11A, MYBL2, HEBP2, GART, DPEP2, CEP164, CDIPT, RANBP2, USP14, TUT1, TTLL11, PSMA1, NTAN1, COMMD2, CENPBD1P, ADCK5, EEF2K, ARL2BP, VARS1, TSEN54, PRICKLE4, FRS3,
CASKIN2, AP3S2, PHKB, ITFG1, EVI5, CERS6, ST8SIA3, SEC61A1, COX16, MRPL22, MRM3, GLOD4, GEMIN5, CALM1, PARP2, ACADM, ZNF451, LARP1, TMX3, SSBP1, SMIM26, SMIM12, SLX1B, SLX1A, PHF20,
NAPB, LEMD2, LAMP1, EAPP, CCDC102B, BOLA2B, BOLA2, TUT7, SRP68, SMARCAL1, OXNAD1, NLE1, GALR2, DPH3, CHEK1, CDC37, NME6, HHATL, HACE1, EML4, EIF2D, AKAP9, URB2, TAF5L, RPS13,
PTK6, PPP2CA, ENO1, DPP9, CCDC88C, ACSF3, ZNF624, SYNGR2, RSPH3, PCIF1, MOGAT3, CFDP1, SCAND3, TMEM254, SMARCC1, GPR78, VAMP4, SNX17, SLC6A12, SLC25A10, EIF2B4, DRAP1, CDCA7, DNAAF9, C11orf68
